Organism: Homo sapiens
Source: Harmonizome dataset GO Cellular Component Annotations 2015
Set type: cellular component

Genes (597):
CTSS, SDHAF3, PROC, HAO1, ATP5F1B, EOGT, ADPRS, CASQ2, ALKBH7, FMO1, CCAR2, GALNS, HSP90B1, CNPY3, MUCL1, H6PD, IDH3B, COL22A1, MMP16, F10, MUC5B, CES1, CD4, ATXN3L, IVD,
WNT1, FECH, NDUFA9, DEFA6, FXN, GPC2, DAPK2, OGN, MUC21, ERAP1, PACS2, TXNDC12, DHFR2, PCK2, GOT2, PRODH, IARS2, ISCU, PDGFC, PDK1, SRL, PPIL2, GADD45GIP1, TGFB1, COL1A2,
AADAT, P4HA2, SDC4, FARS2, MUC1, CERCAM, NT5M, PAM16, HSPA1L, CSPG4, WNT5B, BCO2, ME3, REXO2, AGRN, OAT, SOD1, ADHFE1, SDC2, LRRK2, COLGALT1, PC, DLAT, TST, KARS1,
NAGLU, ADAMTS7, COASY, RARS2, GNPAT, OS9, COL8A2, TXNRD2, GLA, DNAJA3, COL6A1, THEM5, ABAT, GBF1, GRHPR, CALR, TCN2, ACOX3, HSD17B8, CPS1, SCP2, HSD17B10, PARG, AGXT2, TXNDC16,
ALAS2, GHRL, ERLEC1, NCAN, SUMF2, PDGFRB, TOR3A, COL27A1, ETFDH, POGLUT3, ALDH1B1, ALDH2, IDS, MZB1, MMAB, AMACR, SIRT5, P3H1, GLUD1, HMGCL, LARS2, PDP1, GUSB, SUCLG1, TWNK,
GALC, GANAB, GPC4, MRPL58, CA5B, MLIP, NGF, ERO1A, ASAH1, NARF, CSPG5, BDH1, CTSL, ATP5F1C, TDRD7, IDH3G, PSAP, SLC27A2, MCEE, GPC1, STS, NUDT9, CTSB, COL11A1, PLAUR,
COL16A1, COL25A1, PTPRN2, COL4A4, COL5A3, ACP2, GSR, WNT6, RDH5, SCARB2, GFM2, SDHAF4, HSPG2, IDE, MUC6, TRDN, ACADVL, BCAN, ACSM2A, EDN1, ARSL, PDK4, MYDGF, C1QBP, PRELP,
HSPE1, PDIA4, MMAA, ME2, TXNDC5, SERPINH1, MCL1, HYOU1, YARS2, TIMM44, DEFA5, RCN1, FMOD, ACSM1, THBS1, ECHS1, MUC17, GPC5, SSBP1, ADAMTSL1, CANX, MUC4, FASLG, ALDH4A1, MINPP1,
COL10A1, HSPA5, GOLIM4, AK3, GLS2, CYP11A1, NARS2, AGRP, LUM, PPIF, MUC2, COL9A2, COL15A1, FDX1, PCCA, CS, SOD3, ERP29, LRPAP1, COL28A1, MMP14, PDE2A, SDHAF2, LNPEP, PDGFA,
DLST, MTTP, PCSK6, COLGALT2, MUC7, CRAT, HIBADH, ACOT8, SUCLG2, SUCLA2, WARS2, BCKDHA, OMD, HARS2, PABPC5, PRLR, AGPS, RAD51, NEU4, D2HGDH, TXN2, MALSU1, INS, PRDX1, ACO2,
COL5A2, IDH2, ALAS1, GLB1, WNT3A, AGXT, BCHE, PDPR, COL13A1, HACL1, FDX2, SDC1, MARS2, GCG, NTF4, B2M, PDK2, NFS1, ACADM, SARS2, CBR4, RCN3, GARS1, WNT7B, COL4A6,
CROT, GPC6, POGLUT2, APOA2, ACOX2, AUH, GRPEL1, ATG4D, SPON1, CLN6, COL4A2, HS3ST1, CASQ1, F7, ACOX1, LYRM4, SHH, FPGS, TRAP1, ACSM4, CTSK, COL4A1, COL4A3, P4HB, ALDH5A1,
SMPD1, COL12A1, MDH2, GPX1, COL6A3, MMP11, BCKDHB, PDP2, ERAP2, NR3C1, CA5A, PCSK5, SIL1, COL21A1, P4HA1, HPSE, HRC, GCDH, GNS, MRRF, ARSK, CES2, PDK3, GSTK1, COQ3,
DUSP21, PDIA6, FKBP14, FABP1, ERAL1, OGDH, COL14A1, CRTAP, TP53, UGGT2, SDC3, NEU1, MTG1, QARS, TFB1M, PCCB, JAK2, GLYAT, OXCT1, TOR1A, ARSJ, GAS6, KERA, CAT, PRIMPOL,
COL18A1, ETFB, APOA1, ATP5F1A, TEFM, PAOX, UQCC2, DEFA4, ERP44, CARS2, RESP18, OGDHL, CLPP, ATP5F1E, ARSG, FDXR, MUC16, PDSS2, TARS2, GPC3, ACAD8, SOD2, DBT, PDHA1, COL17A1,
EDEM3, MLYCD, HSD17B4, DNAJB9, ERP27, ECI2, TK2, SUPV3L1, BCAT2, DAO, SUMF1, HEXB, HIBCH, PPA2, PIN4, DCN, HSPD1, NUDT1, TOR2A, ARG2, SDF4, BLOC1S1, DARS2, PDGFD, SHMT2,
CTSA, POGLUT1, PDGFB, MUC20, PMPCB, COL2A1, NAGS, ALDH6A1, SIRT4, CLPX, CALR3, LONP1, ACADS, ATP5F1D, CHPF, TMEM43, AASS, CTSF, MCCC2, GM2A, DTYMK, ETFBKMT, PLBD2, COL1A1, ADAMTS13,
COL6A2, HAGH, GIP, FKBP7, P3H3, ECI1, ACSM3, RAB38, GFM1, ARSD, PMPCA, COL7A1, NDUFA10, FAR1, PARS2, ADAMTSL4, CBLIF, GPX7, CD1E, PDHX, ACADL, MIPEP, DEFB1, WNT7A, ACAA1,
COL20A1, MTERF1, DHRS2, LYRM7, IDH1, PITRM1, MTG2, CALU, FLT3, OTC, FURIN, CES3, PDSS1, IFI30, IDUA, COL9A3, DMGDH, GRPEL2, DLD, WNT3, ATXN3, ARSI, APOB, PEX7, HADH,
CUBN, PRF1, ABCD3, ARSH, DECR1, POLG2, PPM1K, ARSB, EDEM2, PDHB, PARK7, CTSV, DGUOK, FH, ADAMTS5, NDUFAB1, WNT4, PRDX5, COL19A1, GPX8, CYP27A1, ZG16, SELENOF, PRKCSH, LONP2,
ERBB4, COL5A1, COL26A1, FKBP10, BGN, P4HA3, BCL2L1, PDHA2, IBA57, BLZF1, SDHAF1, CTSD, RAB33B, COL24A1, P3H2, COL11A2, GLS, ACSS1, LGMN, DNAJB11, COL4A5, WNT5A, PDIA2, GBA1, MTERF2,
MUC13, TOR1B, TRMT5, F2, CFP, PTCD1, RNASET2, ARSA, EARS2, SGSH, ETHE1, BTD, TMLHE, PROS1, GUF1, TFB2M, PROZ, ETFA, DNAJC3, TPP1, PDIA5, SIRT3, PHYH, SUOX, HEXA,
IDH3A, ACSM2B, SHC1, CD74, F9, SYNE2, MUC15, FOXRED2, RCN2, MTRF1L, CYP2W1, ARSF, COL3A1, ALDH7A1, SARDH, CD63, PPIB, COL23A1, PDIA3, GC, ACSM5, PDE12, VCAN, FAR2, PYCR1,
HYAL1, DNAJC10, TYMS, DEFA3, ATP5PB, UGGT1, GPT2, COL8A1, MMUT, SDF2L1, MBTPS1, POLRMT, HMGCS2, PRDX3, BAAT, RAB32, FLAD1, TFAM, COL9A1, ACAT1, ACADSB, MCCC1

Gene list: intracellular organelle lumen
An organelle lumen that is part of an intracellular organelle. (Gene Ontology, GO_0070013)
Link: http://amigo.geneontology.org/amigo/term/GO:0070013
